# glycerate kinase activity

Organism: Drosophila melanogaster
Source: Gene Ontology annotations
Aspect: molecular function
Evidence codes: IBA biological aspect of ancestor; IEA electronic annotation; ISS sequence or structural similarity

Catalysis of the reaction: D-glycerate + ATP = 3-phospho-D-glycerate + ADP + 2 H+.

Genes annotated directly (1):
- CG9886 (uncharacterized protein): enables, IEA; ISS; IBA

Identifier: GO:0008887
Parent terms: is a kinase activity; is a phosphotransferase activity, alcohol group as acceptor
